PMC2518525-pone.0002847.s002.xls-Inc Genes AA-CA P 0 01-Unnamed 1 TEAD1
Homo sapiens, Enrichr library Rummagene transcription factors

Study: PMC2518525
Set type: gene sets mined from supplementary tables of open-access papers
Resource: https://rummagene.com/

Genes (49):
ACOT1, ACOT2, ADGRG1, AMFR, BST1, CA12, CACNB4, CCN5, CPQ, CRYBB2, DDX17, EFNB2, ELN, EPB41L3, GCFC2, GFRA1, GGT1, GGT2P, GGT3P, GGTLC1, GGTLC2, GGTLC3, GSTM1, GSTM2, GSTM5,
GSTT2, GSTT2B, HSPA2, LSS, LUZP2, MICAL1, MSX1, NLGN1, NQO2, PDE4DIP, PEX6, PLA2G4C, PPP1R12B, PSMB8, PSMB9, PSPH, RAB3B, RGS5, RPP25, SGCA, SOS1, SYDE1, TOX, ZFP36L2
